Mouth Neoplasms
Homo sapiens, miEAA, MNDR precursor

microRNAs (134):
hsa-mir-548a-3 hsa-mir-1184-1 hsa-mir-486-1 hsa-mir-218-2 hsa-mir-941-3 hsa-mir-133a-2 hsa-mir-1285-2 hsa-mir-3130-2 hsa-mir-515-1 hsa-mir-450a-2 hsa-mir-124-2 hsa-mir-516a-1 hsa-mir-550b-1 hsa-mir-92a-2 hsa-mir-550a-3 hsa-mir-151a hsa-mir-1302-8 hsa-mir-181a-2 hsa-mir-24-1 hsa-mir-103b-1 hsa-mir-941-4 hsa-mir-514a-3 hsa-mir-181a-1 hsa-mir-30c-1 hsa-mir-548a-1
hsa-mir-124-1 hsa-mir-128-2 hsa-mir-550a-1 hsa-mir-26a-2 hsa-mir-29b-1 hsa-mir-320b-2 hsa-mir-103b-2 hsa-mir-181b-1 hsa-mir-1302-5 hsa-mir-378d-2 hsa-mir-105-2 hsa-mir-548d-1 hsa-mir-320d-1 hsa-mir-138-1 hsa-mir-514a-1 hsa-mir-512-1 hsa-mir-103a-1 hsa-mir-101-2 hsa-mir-24-2 hsa-mir-103a-2 hsa-mir-3130-1 hsa-mir-16-2 hsa-mir-378d-1 hsa-mir-129-2 hsa-mir-1-2
hsa-mir-16-1 hsa-mir-26a-1 hsa-mir-518a-1 hsa-mir-663a hsa-mir-128-1 hsa-mir-451a hsa-mir-550a-2 hsa-mir-329-2 hsa-mir-218-1 hsa-mir-181b-2 hsa-mir-516b-2 hsa-mir-9-3 hsa-mir-1233-2 hsa-mir-519a-2 hsa-mir-194-1 hsa-mir-92a-1 hsa-mir-19b-2 hsa-mir-1285-1 hsa-mir-138-2 hsa-mir-519a-1 hsa-mir-521-1 hsa-mir-135a-1 hsa-mir-550b-2 hsa-mir-135a-2 hsa-mir-1302-4
hsa-mir-1302-2 hsa-mir-29b-2 hsa-mir-320b-1 hsa-mir-320c-1 hsa-mir-664a hsa-mir-509-1 hsa-mir-521-2 hsa-mir-509-2 hsa-mir-101-1 hsa-mir-1302-6 hsa-mir-513a-1 hsa-mir-450a-1 hsa-mir-941-1 hsa-mir-133a-1 hsa-mir-3179-3 hsa-mir-516b-1 hsa-mir-1972-1 hsa-mir-526a-2 hsa-mir-320d-2 hsa-mir-153-2 hsa-mir-3179-1 hsa-mir-512-2 hsa-mir-199a-2 hsa-mir-199a-1 hsa-mir-129-1
hsa-mir-1302-3 hsa-mir-124-3 hsa-mir-515-2 hsa-mir-376a-2 hsa-mir-376a-1 hsa-let-7a-2 hsa-mir-1302-1 hsa-mir-329-1 hsa-mir-509-3 hsa-mir-320c-2 hsa-mir-514a-2 hsa-mir-1302-7 hsa-mir-548d-2 hsa-mir-105-1 hsa-mir-9-2 hsa-mir-203a hsa-mir-3179-2 hsa-mir-526a-1 hsa-mir-30c-2 hsa-mir-516a-2 hsa-mir-371a hsa-mir-19b-1 hsa-let-7f-1 hsa-mir-1-1 hsa-mir-513a-2
hsa-mir-153-1 hsa-let-7a-1 hsa-mir-548a-2 hsa-mir-194-2 hsa-mir-1233-1 hsa-let-7f-2 hsa-mir-518a-2 hsa-let-7a-3 hsa-mir-9-1
